Organism: Saccharomyces cerevisiae S288C
Source: Gene Ontology annotations
Aspect: biological process
Evidence codes: IMP mutant phenotype

Genes annotated directly (1):
- ARV1 (sterol homeostasis protein ARV1): involved in, IMP PMID:23668914

GO term: regulation of plasma membrane sterol distribution
Any process that modulates the proportions or spatial arrangement of sterols in the plasma membrane.
Identifier: GO:0097036
Parent terms: is a plasma membrane organization; is a regulation of membrane lipid distribution
